# KEGG_MEDICUS_REFERENCE_MACROPHAGE_EPO_SIGNALING

Organism: Homo sapiens
Source: MSigDB 2026.2.Hs, KEGG MEDICUS pathways

Pathway Definition from KEGG: EPO -> EPOR -> JAK2 -> ERK -> CEBPB => PPARG+RXR => MERTK,GAS6,MFGE8,CD36. Macrophage EPO signaling. Pathway ID: N01751. Pathway type: Reference. Pathway class: nt06535 Efferocytosis.

Members (12):
- CD36 (CD36 molecule (CD36 blood group))
- CEBPB (CCAAT enhancer binding protein beta)
- EPO (erythropoietin)
- EPOR (erythropoietin receptor)
- GAS6 (growth arrest specific 6)
- JAK2 (Janus kinase 2)
- MAPK1 (mitogen-activated protein kinase 1)
- MAPK3 (mitogen-activated protein kinase 3)
- MERTK (MER proto-oncogene, tyrosine kinase)
- MFGE8 (milk fat globule EGF and factor V/VIII domain containing)
- PPARG (peroxisome proliferator activated receptor gamma)
- RXRA (retinoid X receptor alpha)

Exact source: N01751
